Gene set: Hippo signaling pathway
Species: Drosophila melanogaster
Database: FlyEnrichr library KEGG 2019
Set type: genes taking part in a curated pathway

Genes (63):
- Krn (Keren)
- hpo (hippo)
- ft (fat)
- CycE (Cyclin E)
- scrib (scribble)
- fj (four-jointed)
- Act42A (Actin 42A)
- ds (dachsous)
- Pp2A-29B (Protein phosphatase 2A at 29B)
- crb (crumbs)
- par-6 (par-6)
- Act57B (Actin 57B)
- Act87E (Actin 87E)
- lft (lowfat)
- fred (friend of echinoid)
- Pak (p21-activated kinase)
- sdt (stardust)
- upd1 (unpaired 1)
- Rassf (Ras association family member)
- mats (mob as tumor suppressor)
- Gug (Grunge)
- ed (echinoid)
- vn (vein)
- Mer (Merlin)
- Act5C (Actin 5C)
- Arp53D (Actin-related protein 53D)
- app (approximated)
- wts (warts)
- Patj (patj)
- tsh (teashirt)
- Pak3 (Pak3)
- upd2 (unpaired 2)
- 14-3-3zeta (14-3-3zeta)
- sd (scalloped)
- wgn (wengen)
- dco (discs overgrown)
- Zyx (Zyxin)
- bsk (basket)
- tws (twins)
- upd3 (unpaired 3)
- 14-3-3epsilon (14-3-3epsilon)
- kibra (kibra)
- sav (salvador)
- ban
- mts (microtubule star)
- dachs (dachs)
- Mad (Mothers against dpp)
- yki (yorkie)
- Act79B (Actin 79B)
- wg (wingless)
- l(2)gl (lethal (2) giant larvae)
- p53 (p53)
- ex (expanded)
- dlg1 (discs large 1)
- baz (bazooka)
- dia (diaphanous)
- jub (Ajuba LIM protein)
- hth (homothorax)
- Myc (Myc)
- egr (eiger)
- dally (division abnormally delayed)
- Act88F (Actin 88F)
- aPKC (atypical protein kinase C)
